Phylloscopus maculipennis: curated Gene Ontology annotations
Source: UniProt-GOA
Evidence codes: ISS sequence or structural similarity

absorption of visible light (biological process, GO:0016038)
- SWS2 (G-protein coupled receptors family 1 profile domain-containing protein): involved in, ISS
